microRNA set: smoothened signaling pathway involved in dorsal/ventral neural tube patterning
Species: Homo sapiens
Database: miEAA, miRPathDB GO Biological process mature

microRNAs (2):
- hsa-miR-22-3p
- hsa-miR-378a-3p
